Organism: Mus musculus
Source: Enrichr library Allen Brain Atlas 10x scRNA 2021
Set type: marker genes of a cell type
Resource: https://portal.brain-map.org/

Up-regulated or higher (138):
- Abcc4 (ATP-binding cassette, sub-family C member 4)
- Bnip2 (BCL2/adenovirus E1B interacting protein 2)
- Sgms1 (sphingomyelin synthase 1)
- Glul (glutamate-ammonia ligase)
- Gpcpd1 (glycerophosphocholine phosphodiesterase 1)
- Bcl2l1 (BCL2-like 1)
- Klf3 (Kruppel-like transcription factor 3 (basic))
- Itpkb (inositol 1,4,5-trisphosphate 3-kinase B)
- Gnai2 (G protein subunit alpha i2)
- Podxl (podocalyxin-like)
- Myl6 (myosin, light polypeptide 6, alkali, smooth muscle and non-muscle)
- Rassf3 (Ras association (RalGDS/AF-6) domain family member 3)
- Rhobtb1 (Rho-related BTB domain containing 1)
- Nedd9 (neural precursor cell expressed, developmentally down-regulated gene 9)
- Gng5 (G protein subunit gamma 5)
- Klf6 (Kruppel-like transcription factor 6)
- Dock1 (dedicator of cytokinesis 1)
- Dusp1 (dual specificity phosphatase 1)
- Krcc1 (lysine-rich coiled-coil 1)
- Myo10 (myosin X)
- Smco4 (single-pass membrane protein with coiled-coil domains 4)
- Fryl (FRY like transcription coactivator)
- Crip2 (cysteine rich protein 2)
- Atox1 (antioxidant 1 copper chaperone)
- Wwtr1 (WW domain containing transcription regulator 1)
- Myl12a (myosin, light chain 12A, regulatory, non-sarcomeric)
- Cast (calpastatin)
- Git2 (GIT ArfGAP 2)
- Pdgfb (platelet derived growth factor subunit B)
- C130074G19Rik (RIKEN cDNA C130074G19 gene)
- Nherf2 (NHERF family PDZ scaffold protein 2)
- Golim4 (golgi integral membrane protein 4)
- Kif26a (kinesin family member 26A)
- Adam15 (ADAM metallopeptidase domain 15)
- Tor1aip1 (torsin A interacting protein 1)
- Ahnak (AHNAK nucleoprotein)
- Col4a2 (collagen, type IV, alpha 2)
- Ltbp4 (latent transforming growth factor beta binding protein 4)
- Cxcl12 (C-X-C motif chemokine ligand 12)
- Gpx1 (glutathione peroxidase 1)
- Dram2 (DNA-damage regulated autophagy modulator 2)
- Pttg1ip (pituitary tumor-transforming 1 interacting protein)
- Spock2 (sparc/osteonectin, cwcv and kazal-like domains proteoglycan 2)
- Myo1d (myosin ID)
- Garre1 (granule associated Rac and RHOG effector 1)
- Rgs3 (regulator of G-protein signaling 3)
- Jun (Jun proto-oncogene, AP-1 transcription factor subunit)
- Cd34 (CD34 antigen)
- Mtus1 (mitochondrial tumor suppressor 1)
- B2m (beta-2 microglobulin)
- Tek (TEK receptor tyrosine kinase)
- Tpt1 (tumor protein, translationally-controlled 1)
- Rbm39 (RNA binding motif protein 39)
- Tm4sf1 (transmembrane 4 superfamily member 1)
- Ccnd3 (cyclin D3)
- Kctd10 (potassium channel tetramerisation domain containing 10)
- Ybx1 (Y box protein 1)
- Itga6 (integrin alpha 6)
- Wasf2 (WASP family, member 2)
- Tapbp (TAP binding protein)
- Itgb1 (integrin beta 1 (fibronectin receptor beta))
- Arhgap31 (Rho GTPase activating protein 31)
- Ly6e (lymphocyte antigen 6 family member E)
- Rhoa (ras homolog family member A)
- Pcmtd1 (protein-L-isoaspartate (D-aspartate) O-methyltransferase domain containing 1)
- Actn4 (actinin alpha 4)
- Timp3 (tissue inhibitor of metalloproteinase 3)
- Actb (actin, beta)
- Slc6a6 (solute carrier family 6 (neurotransmitter transporter, taurine), member 6)
- Ier2 (immediate early response 2)
- Hdac7 (histone deacetylase 7)
- Efr3b (EFR3 homolog B)
- Tmod3 (tropomodulin 3)
- Cobll1 (Cobl-like 1)
- Hnrnpf (heterogeneous nuclear ribonucleoprotein F)
- Ifnar1 (interferon (alpha and beta) receptor 1)
- Nxpe4 (neurexophilin and PC-esterase domain family, member 4)
- Msi2 (musashi RNA-binding protein 2)
- Pik3c2a (phosphatidylinositol-4-phosphate 3-kinase catalytic subunit type 2 alpha)
- Utrn (utrophin)
- Clic4 (chloride intracellular channel 4)
- Cdkn1c (cyclin dependent kinase inhibitor 1C)
- Cdk19 (cyclin dependent kinase 19)
- Cyb5r3 (cytochrome b5 reductase 3)
- Igf1r (insulin-like growth factor I receptor)
- Eps8l2 (EPS8-like 2)
- Prex2 (phosphatidylinositol-3,4,5-trisphosphate-dependent Rac exchange factor 2)
- Jag2 (jagged 2)
- Ctnna1 (catenin alpha 1)
- Niban2 (niban apoptosis regulator 2)
- Adipor2 (adiponectin receptor 2)
- Tpm4 (tropomyosin 4)
- St6galnac3 (ST6 (alpha-N-acetyl-neuraminyl-2,3-beta-galactosyl-1,3)-N-acetylgalactosaminide alpha-2,6-sialyltransferase 3)
- Ldlrad3 (low density lipoprotein receptor class A domain containing 3)
- Flnb (filamin, beta)
- Serinc3 (serine incorporator 3)
- Gcnt2 (glucosaminyl (N-acetyl) transferase 2)
- H2-D1 (histocompatibility 2, D region locus 1)
- Mcc (mutated in colorectal cancers)
- Lima1 (LIM domain and actin binding 1)
- Slc30a1 (solute carrier family 30 (zinc transporter), member 1)
- Bsg (basigin)
- Atp10a (ATPase, class V, type 10A)
- Apbb2 (amyloid beta precursor protein binding family B member 2)
- Tgfbr2 (transforming growth factor, beta receptor II)
- Jcad (junctional cadherin 5 associated)
- Ftl1 (ferritin light polypeptide 1)
- Col4a1 (collagen, type IV, alpha 1)
- Nebl (nebulette)
- Cyth3 (cytohesin 3)
- Cd2ap (CD2-associated protein)
- St3gal6 (ST3 beta-galactoside alpha-2,3-sialyltransferase 6)
- Itprid2 (ITPR interacting domain containing 2)
- Rbms1 (RNA binding motif, single stranded interacting protein 1)
- Kitl (kit ligand)
- Myh9 (myosin, heavy polypeptide 9, non-muscle)
- Wwc2 (WW, C2 and coiled-coil domain containing 2)
- Vegfc (vascular endothelial growth factor C)
- Slc2a1 (solute carrier family 2 (facilitated glucose transporter), member 1)
- Sik1 (salt inducible kinase 1)
- Cdkn1a (cyclin dependent kinase inhibitor 1A)
- Irak2 (interleukin-1 receptor-associated kinase 2)
- Fermt2 (fermitin family member 2)
- Tmtc2 (transmembrane and tetratricopeptide repeat containing 2)
- Rdx (radixin)
- Sptbn1 (spectrin beta, non-erythrocytic 1)
- Mxd4 (Max dimerization protein 4)
- Kank4 (KN motif and ankyrin repeat domains 4)
- Ptma (prothymosin alpha)
- Hip1 (huntingtin interacting protein 1)
- Ramp2 (receptor (calcitonin) activity modifying protein 2)
- Msn (moesin)
- Ece1 (endothelin converting enzyme 1)
- Iqgap1 (IQ motif containing GTPase activating protein 1)
- Heg1 (heart development protein with EGF-like domains 1)
- Arhgef15 (Rho guanine nucleotide exchange factor 15)
- Afap1l1 (actin filament associated protein 1-like 1)
- Sri (sorcin)

Down-regulated or lower (611):
Gtf2h5 Dnaja1 Camk2n1 Nfix Larp4b Zfp644 Eif4a2 Desi2 Eif4h Bptf Rpl37 Chka Dnaaf9 Rab7 Tmem256 Med13l Pigyl Ube2h Srpk2 Ensa Cox6c Cdc50a Ankrd17 Ptprd Atp2a2
Rab2a Rab10 Rpl36 Clasp2 Ccdc88a Serbp1 Pbx1 Ypel3 Gpatch8 Ncoa1 Stmn2 Pcmt1 Pgam1 Atp5mc3 Kmt2a Cnot2 Kcnq1ot1 Aldoa Zfr Orc5 Spag5 Nrxn3 Eif5b Sdha Rab1a
Uqcrh Cd47 Tut4 Cox14 Mbtd1 Ppig Cox7a2l Rab6a Rabep1 Pebp1 Clta G3bp2 Cnot4 Lncpint Ppp2r5c Hnrnpu Ahcyl1 Aig1 Ap2a2 Mrpl33 Ttc14 Tle5 Zzef1 Mapt Mpc1
Tnrc6c Ncoa2 Usp34 Smim7 Ccar1 Coa3 Caprin1 Glg1 Pnkd Atp6v1e1 Nucks1 Cmpk1 Arhgap26 Strbp Syt1 Cdc37l1 Clock Fam174a Ddah1 Cops9 Dhx30 Atp5mf Actr2 Ppp1r12a Atp5mc2
Cnot6l Gpx4 Cers4 Ttc3 Zcrb1 Gabrb1 Scaf8 Kcnk2 Mtcl1 Thra Ankrd46 Ube2j2 Osbpl8 Vamp2 Ddx3y Tnrc6b Rpl3 St13 Rb1cc1 Rbx1 Rpl34 Smim10l1 Spin1 Rbfox2 Hras
Prickle1 Rab14 Nsd3 Canx Kansl1 Dlgap1 Ndufb11 Anapc11 Swi5 Nsmce2 Ssh2 Npepps Ndufb9 Nucleolin Atp6v0a1 N4bp2l2 Sorcs1 Smap1 Atxn7l3b Synj1 Khdrbs1 Atp6v1c1 Stx7 Srp9 Rbm4b
Zranb1 Rabgap1l Krit1 Wbp4 Hdac8 Mtpn Scamp1 Bag1 Aktip Naca Rnf14 Trip12 Trpm7 Apc Rbm25 Hnrnpc Ube3c Coxfa4 Lcor Ywhaz Eif1b Hivep2 Scoc Marchf6 Syt7
Tmsb10 Oga Nap1l1 Slc25a3 Hint1 Ndufb3 Ubn2 Luc7l2 Auts2 Arf5 Add1 Prkar1a Zyg11b Dip2c Atp5mg Gtf2a2 Ift20 Zfp292 Nedd4 Sf3b2 Aak1 Rpl22l1 Mff Brd10 Eif5a
Rps7 Tsn Tmed9 Nedd4l Tgoln1 Herc1 Ywhab Celf2 Ube3a Chmp4b Ahcyl2 Uqcrq Top1 Evl Polr2m Sltm Thoc2 Ndufa6 Snu13 Apba1 Dynll2 Ogt Rpl27-ps3 Aff4 Spcs2
Sumo1 Zeb2 Kalrn Nedd8 Myo9a Elob Serinc1 Pdcd4 D8Ertd738e Sppl3 Klhdc10 Wdfy3 Ppia Klc1 Uqcr11 Ambra1 Ankrd12 Trim44 Hnrnpa1 Zfp706 Eps15 Lamtor1 Pi4ka Atp5f1d Phactr1
Smdt1 Dcaf7 Pafah1b2 Snrnp70 Atp6v0d1 Eef1g Rnf11 Atp5f1a Rasal2 Wdr33 Phf20l1 Ywhah Hp1bp3 2900097C17RIK R3hdm1 Pdap1 Eml6 Anks1b Sel1l Celf1 Tomm5 Ulk2 Relch Ap2b1 Cab39
Stub1 Rpl11 Ggps1 Helz Arf3 Nrg3 Upp2 Ppp2ca Atp2c1 Akt3 Gm10036 Grb2 Rps28 Fkbp8 Stxbp1 Clstn1 Enah Ergic1 Ppp1cb Cox6b1 Usp32 Eif3h Tmcc1 Rpl28 Guk1
Hnrnph1 Rock2 Cdk14 Arih1 Kmt2c Dlg2 Rpl10a Tma7 Pura Fbxo11 Hspa4 Nsf mt-Nd5 Gbf1 Hnrnpa2b1 Pja2 Dnajc5 Morf4l2 Emc7 Set Marf1 Prkacb Herc2 Hnrnph2 Pnisr
Senp6 Rps6kb1 Vps13b Zmynd11 Mad1l1 Asxl2 Fto Bbln Arl8b Psap Mtch1 Atp5f1b Braf Pfdn5 Nktr Ppm1h Ghitm Ep400 Mark3 Tbc1d2b Cdc42se2 Tom1l2 Tmem9b Fbxo9 Hdgf Rab28
Higd1a Fam219a Chp1 Eif2s2 Rere Snap25 BC005537 Lnpep Pafah1b1 Kcnip4 Fus Cx3cl1 Cnot6 Snhg11 Med13 Luc7l3 Lrp1b Rnf187 Pten Cox7a2 Ncbp2as2 Micos10 Nlrc4 Usp9x Zfp638
Hmg20a Prkce Tbca Rpl36al Snf8 Chd3 Rora Mycbp2 Dst Gsk3b Frmd4a Hnrnpa3 Purb Tnpo3 Tuba1b Naa50 Ash1l Fgfr2 Fbxl17 Dhdds Atrnl1 Tln1 Timm13 Birc6 Gabarap
Srrm2 Exoc4 BC029722 Prrc2c Trim33 Atf2 Btaf1 Ncor1 Ctsb Kidins220 Hspe1 Spag9 Capza2 Rad23b Arid1b GM26848 Arb2a Ewsr1 Huwe1 Kifap3 Elof1 Manf Cltc Selenot Pcnp
Zbtb38 Actr1a Ube4b Nop10 Hnrnpl Dnmt3a Kdm4c Dmxl1 Meg3 Clcn3 Pde4d Rtf1 Gatad1 Calr Dgkb Abr Ndufv3 Mbnl2 Rnf220 Mark2 Ccni Oxr1 Hnrnpk Cox7c Ube2g1
Gnaq Trappc6b Nlk Nenf Eif4g3 R3hdm2 Uqcr10 Wac Rbm5 Mrps21 Ube2d2a Stxbp5 Gm9493 Rap1gds1 Hnrnph3 Cox6a1 Dcaf6 Serp2 Samd12 Etnk1 Dnajb6 Cadm2 Rbbp6 Chd9 Atp6v1f
Ywhag Xpo7 Mcrip1 Ubr3 Rps26 Rbm6 Fam32a Nudt3 Eid1 Sbno1 Zfp148 Atp5f1e Zcchc17 Emc6 Fam193a Sub1 Atp6v0b Gls Rtn4 Ehmt1 Gatad2b Dennd5b Rpl24 Qrich1 Nkain2
Dynlrb1 Stmn1 Srsf11 Acbd5 Gabarapl2 Srsf1 Cask Brwd1 Skp1 Srsf5 Cacna1a Dennd1a Csnk1e Taf1c Atp6v1a Ogdh Gabarapl1 Ttll7 Camta1 Vamp4 Map1lc3a H2az1 Uqcc2 Trappc9 Atp6v1g1
Ube2k Fkbp1a Ptges3 Spop Oaz1 Med28 Ywhae Cox8a Fis1 Mrps33 Nisch Csmd1 Plekha5 Atp2b1 Scd2 Atrx Atp8a1 Pnpla8 Mlf2 Smc6 Pitpna Brk1 1110004F10Rik Vapa Yaf2
Csnk1a1 Ube2l3 Srrm1 Runx1t1 Atp5if1 Cdc42bpa Dync1i2 Ndufs4 Hnrnpr Fbxw7 Nbea Dpysl2 Mapk1 Taok1 Phf3 Arf1 Prkcb Pfdn2 Gapvd1 Large1 Sik3 Cdip1 Rex1bd Usp47 Mbd5
Tra2a Sarnp Cox5a Mrfap1 Pum1 Crk Smarcc2 Itpr1 Eloc Arid4b Rbm26 Pcdh9 Setd2 Iscu Ptpa Calm3 Gphn Hsbp1 Ddx24 Rsrp1 Ramac Zcchc7 Prrc2b Ndufa2 Itm2c
Rtn3 Sec62 Rtraf Pkm Kif1b Vcf1 Septin7 Arl6ip1 Calm2 Cds2

Gene list: Mouse 369 Endo
